Organism: Homo sapiens
Source: miEAA, NPInter mature

microRNAs (1):
hsa-miR-106a-3p

microRNA set: AP001631.9
